Organism: Homo sapiens
Source: miEAA, GO Annotations indirect mature

microRNAs (20):
- hsa-miR-6787-3p
- hsa-miR-1343-3p
- hsa-miR-652-3p
- hsa-miR-146a-5p
- hsa-miR-5197-5p
- hsa-miR-1-3p
- hsa-miR-3605-3p
- hsa-miR-6774-3p
- hsa-miR-4772-3p
- hsa-miR-6742-3p
- hsa-miR-1304-3p
- hsa-miR-6852-5p
- hsa-miR-448
- hsa-miR-6783-3p
- hsa-miR-6722-5p
- hsa-miR-324-3p
- hsa-miR-6890-3p
- hsa-miR-939-3p
- hsa-miR-216a-5p
- hsa-miR-6736-3p

microRNA set: fourth ventricle development (GO:0021592)
